Compound: PD189155
Species: Homo sapiens
Database: Probes & Drugs

Targets (4):
- SCN5A (sodium voltage-gated channel alpha subunit 5): biochemical pActivity 4.82
- KCND2 (potassium voltage-gated channel subfamily D member 2): biochemical pActivity 4.96
- KCNB1 (potassium voltage-gated channel subfamily B member 1): biochemical pActivity 5.62
- KCNA5 (potassium voltage-gated channel subfamily A member 5): biochemical pActivity 5.44
